Transcription factor: ZNF641 (zinc finger protein 641)
Species: Homo sapiens
Database: ChEA3, ARCHS4 co-expression library
Content: the 300 genes whose expression follows the factor's most closely across public RNA-seq samples

Co-expressed genes (300):
SEPTIN6, ADGRE3, MYO1F, SSH2, TNFRSF10C, NCF2, MNDA, SIRPB1, NFAM1, ARHGAP30, CXCR2, P2RY13, TLR8, ARRB2, RGS9, FGR, FPR2, RASGRP4, ASS1P12, AKNA, GLT1D1, CYTH4, LRRC25, CEACAM3, SIRPB2,
VNN2, RASSF2, CXCR1, ABTB1, FMNL1, MXD1, SMAP2, CTSS, EVI2B, ZDHHC18, HCK, WAS, FPR1, JAML, ATG16L2, IL17RA, CFP, LILRA2, GMIP, FRAT1, LILRB3, HCLS1, FFAR2, CLEC7A, TXNIP,
IL6R, TMEM154, FCGR3B, MEFV, PTAFR, DOCK8, LILRA6, FGD3, PLCB2, ZNF573, ADGRE5, SPI1, LRRC37A2, C5AR1, LRRK2, WIPF1, DPEP2, DENND3, ADAM8, MMP25, ICAM3, PTPRC, ADGRG3, ATP5MC2P3, MOB3A,
XPO6, TLR4, PROK2, ALOX5, FAM157A, SLC12A9, HCG27, TLR1, HRH2, GCA, IKZF3, SORL1, NADK, ARAP1, NIBAN1, PIK3CD, CSF3R, ARHGAP45, NLRC4, GPSM3, FRAT2, CORO1A, CCDC88B, NLRP12, LSP1,
RIPOR2, ITGB2, HLA-E, STK10, SIGLEC5, FYB1, TRANK1, FGL2, LILRA1, NAIP, R3HDM4, PLXNC1, LYN, NHSL2, FCN1, PSD4, MPEG1, BTN3A1, SLC12A6, PPP1R18, ARHGAP27, TLR6, NCF1B, DYSF, CCR3,
RASSF5, NCF1, PILRA, NCF4, CR1, NBEAL2, YPEL3, PTPRJ, FCGR3A, SIGLEC14, VASP, NLRP1, LILRB2, HLA-B, PHOSPHO1, KCNE3, NCF1C, EFHD2, CPPED1, PREX1, ARHGAP25, MEGF9, LILRA5, ACAP1, MAP3K3,
IGSF6, DOK3, ITGAX, CHST15, AOAH, RXRA, LCP1, FAM78A, HLA-C, ABCA7, ARHGEF1, STAT6, CFLAR, AQP9, SELL, APBB1IP, APOBEC3A, SH3BP2, THEMIS2, TNFRSF1B, SECTM1, RNF149, ADCY7, CYP4F3, ADGRE2,
SLC45A4, GRK2, LCP2, ADGRE1, DOCK2, SEMA4D, PARVG, SMCHD1, MCL1, OSCAR, STAT5B, RASSF3, PLBD1, RASGRP2, PSTPIP1, SIGLEC9, SLC6A6, MX2, LFNG, EHBP1L1, LST1, ZNF467, RIN3, RARA, CYTH1,
S1PR4, RGS14, KLF2, PTPN6, SAP25, HK3, SIPA1, CLEC12A, ITGAL, NDUFA3P4, NAMPT, GVINP1, IFITM2, RNF166, ZBTB7B, PADI4, PLEKHO2, CD300LB, GRK6, TLR2, HLA-A, ANKRD13D, CSF2RB, SUN2, OGFRL1,
SASH3, CD37, SHKBP1, CD53, IQSEC1, VAV1, CSK, TFEB, ARHGAP4, STK40, IKZF1, LITAF, LAPTM5, SEC14L1, RASAL3, ITM2B, LIMD2, TBC1D10C, TECPR2, S100A9, CYBB, MSRB1, TLE3, TCIRG1, CCDC69,
CCR1, KLF13, GLIPR2, FLOT2, CLEC4E, C5AR2, LRCH4, AP5B1, PHF21A, CD300LF, CDC42SE1, IGF2R, MARF1, SLC25A37, PRKCD, SLC43A2, TYK2, GIMAP8, FLI1, ITGAM, GNAI2, LYST, INKA2, AKAP13, DDX60L,
RGS19, MGAM, TMC8, ELF4, CCR2, NTNG2, FCGR2C, NAGK, DENND1C, RPS6KA1, ADA2, APAF1, MSL1, RAN, LIMK2, GAB2, MTMR3, NLRC3, PBX2, KDM7A, PRAM1, EVL, BST1, PHB1, TYROBP
